Organism: Macaca mulatta
Source: Gene Ontology annotations
Aspect: biological process
Evidence codes: IBA biological aspect of ancestor; IEA electronic annotation

Genes annotated directly (1):
- A0A5F7ZLK6: involved in, IBA; IEA

Further genes annotated to more specific terms (19):
- C1QBP (complement C1q binding protein)
- C3AR1 (complement C3a receptor 1)
- C5AR1 (complement C5a receptor 1)
- CAMK1D (calcium/calmodulin dependent protein kinase ID)
- CCL19 (C-C motif chemokine ligand 19)
- CCL21 (C-C motif chemokine ligand 21)
- CCR7 (C-C motif chemokine receptor 7)
- CD74 (CD74 molecule)
- DAPK2 (death associated protein kinase 2)
- DNM1L (dynamin 1 like)
- IL23A (interleukin 23 subunit alpha)
- MCU (mitochondrial calcium uniporter)
- MDK (midkine)
- MOSPD2 (motile sperm domain containing 2)
- NCKAP1L (NCK associated protein 1 like)
- PERP (p53 apoptosis effector related to PMP22)
- RAC1 (Rac family small GTPase 1)
- RAC2 (Rac family small GTPase 2)
- THBS4 (thrombospondin 4)

GO term: positive regulation of granulocyte chemotaxis
Any process that increases the rate, frequency or extent of granulocyte chemotaxis. Granulocyte chemotaxis is the movement of a granulocyte in response to an external stimulus.
Identifier: GO:0071624
Parent terms: is a positive regulation of leukocyte chemotaxis; is a regulation of granulocyte chemotaxis
Regulates: positively regulates granulocyte chemotaxis
Child terms with annotated genes: positive regulation of neutrophil chemotaxis (19); positive regulation of eosinophil chemotaxis (1)
